Organism: Homo sapiens
Source: ChEA3 tissue library, heart
Content: genes co-expressed with the factor in samples of this tissue

Co-expressed genes (300):
OR51Q1 GLYATL1P4 RP11-142C4.5 GLYATL1P2 RP6-149D17.1 DSCAM RP11-91J3.1 GLYATL2 RP11-142C4.4 EPHA6 BRCC3P1 RP11-1275J23.3 AL121578.5 FKBP1AP2 RP11-268I9.1 MTAPP2 RP11-1396O13.2 AMOT FLRT3 CTAGE14P SOFU1 HNF1B RPL17P22 TRPM6 RP11-576C12.1
PLPPR1 RP11-1396O13.1 RP11-420K14.3 RP11-235G24.2 STXBP5L RP11-162A23.5 ZNF280C LAGE3P1 FOXA1 CAB39P1 RP11-65E22.2 RPS20P21 AC023283.1 UNC5D LINGO2 NR6A1 CTC-260E6.7 TOX3 ERVV-2 CTC-287O8.1 ATOH1 RPL5 EXPH5 CLDN2 AC012501.3
VN1R82P RP11-551G24.2 CLEC2A CTD-2339M3.1 ANKRD45 TPM3P6 RP11-624D20.1 NCAPD2P1 SMARCC1 BRWD3 PNKDP1 AC104389.32 NUCLEOLIN PTPN13 PRRC2C ZNF280A RGPD1 ACSBG2 CLVS2 THAP5P1 DGKK KLRF2 CASK SOST FOXI2
NASP ZNF280B FGD6 SYTL5 SEMA3E NPM1P43 SLC25A39P1 GLYATL1P1 POLHP1 HIGD1AP6 KIAA1958 PRDM1 POLA1 WDHD1 HNF4A ACVR2B RP11-686N4.1 OR51M1 CCKBR BNIP3P22 OR7E117P GLYATL1B CAPN13 LL0XNC01-116E7.1 ENPP2
RP11-382D8.3 RP11-332O19.2 COX5BP6 MINAR1 SLC2A3P1 BTF3L4P1 NME8 PTPN2P1 CRIPTOP7 ATP6V0E1P3 CPSF3 AADAT RP11-214K3.5 RP11-365D9.1 SYT10 PEG10 APELA TAS2R6P RPL12P29 RP11-556G22.1 OVOL2 KCNK10 RP11-712B9.6 WNK3 ANKRD20A18P
FAM184A ST8SIA3 CBX1 TPM3P9 RP11-411B10.4 RP13-383K5.4 MRPL53P1 SLC17A8 COL19A1 MKI67 RP5-1174J21.2 AIM2 SCAF4 NKX2-2 RP11-420K14.6 KIF15 SALL1 SLC10A4 RP11-831F12.3 ESRP1 ZDHHC4P1 ISX AC079781.7 GRIA3 NKX2-3
TET1 TXNP5 RAB25 VIL1 APOM AURKAP1 PDCL3P3 H2BW2 RP1-106C24.1 F7 TCP11X2 RP11-573M3.3 DDX53 RP11-713H12.1 ACRV1 CHST9 RP11-589M4.4 USP51 POU2F1 RP3-399J4.4 PIGCP1 NIP7P3 RPL12P11 SEPTIN3 CNKSR2
PRR14L H3P6 RPL21P121 RNASEH1P1 RP11-325L12.5 H2BC16P GOLM1 CYP4X1 STRBP ATP5MFP6 KIT ENPP7P10 CCDC34 RAB3B ANKDD1B NEK3 PSKH2 PPM1H RPL32P26 SMC1A TRIM71 NEO1 ZNF93 RSL24D1P3 DDI2
OR7E145P PET117 DCX RP11-370B6.1 DYDC2 CBX5 RP11-520B13.8 SPRY4 ERVV-1 PHACTR2P1 PROM1 HMGB1P7 INTS4P1 SIN3A RP11-333E13.2 CSTF3 CTC-571O20.1 CELF4 BBOX1 FZD5 RPL5P4 HMGB1P23 NRBF2P5 OR7A5 CSE1L
HNRNPD CPN1 RAB3C ZNF608 PLET1 EML5 LEMD1 OR5BH1P TRPC5 BCORL1 RIMKLBP1 UGT3A2 ZNF391 HACD3 RP11-8L18.2 RTL4 GABRR3 MYO6 CCDC150 TBC1D3H RPL12P15 RP11-46A10.6 ANKRD61 MTCYBP14 PROKR1
LL0XNC01-240C2.1 ENPP7P8 NLN UTP3 RPL35P3 SLC24A2 NEFH RP11-305E17.4 DEPDC1B GPR141 GLYATL1 AC080125.1 RAD51AP1 OR13H1 KSR2 RP11-453E17.4 TIAM1 RP11-175P13.3 RP11-296O14.2 BNIP3P17 ENO1P2 SKA1 TCF20 TUBB8P1 SLC6A16
PRKDC CRACD SPDL1 HNRNPA1P29 VN2R10P C5 EXO1 SIX3 MIX23P3 AC243790.1 AC254944.1 MSH2 RP11-726G23.12 FNBP1L RP11-777F6.3 CNTNAP5 AGO1 F2RL2 KDM6A ZNF571 LMX1B RP11-167N24.3 RPL7P57 REST SACK1B

Transcription factor: RFX6 (regulatory factor X6)
